ifosfamide
Homo sapiens, DSigDB

Evidence: approved drug, PubChem bioassay activity

Targets (1):
- UBE2N (ubiquitin conjugating enzyme E2 N)
